Gene list: HP_OCULAR_FLUTTER
Species: Homo sapiens
Database: MSigDB 2026.2.Hs, Human Phenotype Ontology
Description: Ocular flutter. Ocular flutter is an abnormal eye movement consisting of repetitive, irregular, involuntary bursts of horizontal saccades without an intersaccadic interval. It is generally superimposed on normal oculomotor behavior and its occurrence may be favored by various events, such as blinks, the triggering of normal saccades or optokinetic stimulation. [https://orcid.org/0000-0003-0986-4123, PMID:17314191]
Exact source: HP:0031931

Members (10):
ATP1A2, SCN2A, MT-TL2, SLC6A3, CACNA1A, RHOBTB2, ATP1A3, SLC2A1, SLC1A3, SLC35A2
